Set: BIOCARTA_DEATH_PATHWAY
Species: Mus musculus
Database: MSigDB 2026.2.Mm, BioCarta pathways
Description: Induction of apoptosis through DR3 and DR4/5 Death Receptors. Apoptosis is specifically induced via signaling through a family of receptors known collectively as 'death receptors' including Fas, TNFR, DR3, -4 and -5. Death receptor ligands characteristically initiate signaling via receptor oligomerization, recruitment of specialized adaptor proteins and activation of caspase cascades. Apo3L recruits initiator caspase 8 via the adapter protein FADD. Caspase 8 then oligomerizes and is activated via autocatalysis. Activated caspase 8 stimulates apoptosis via two parallel cascades: it directly cleaves and activates caspase-3, and it cleaves Bid (a Bcl-2 family protein). Truncated Bid (tBid) translocates to mitochondria, inducing cytochrome C release, which sequentially activates caspases 9 and 3. DR-3L can deliver pro- or anti-apoptotic signals. DR-3 promote apoptosis via the adaptor proteins TRADD/FADD and the activation of caspase 8. Alternatively, apoptosis inhibited via an adaptor protein complex including RIP which activates NF-kB and induces survival genes including IAP. Induction of apoptosis via Apo2L requires caspase activity, but the adaptor requirement is unclear.

Members (30):
- Dffa (DNA fragmentation factor, alpha subunit)
- Casp7 (caspase 7)
- Cycs (cytochrome c, somatic)
- Fadd (Fas associated via death domain)
- Dffb (DNA fragmentation factor, beta subunit)
- Sptan1 (spectrin alpha, non-erythrocytic 1)
- Xiap (X-linked inhibitor of apoptosis)
- Map3k14 (mitogen-activated protein kinase kinase kinase 14)
- Casp9 (caspase 9)
- Tnfsf10 (tumor necrosis factor (ligand) superfamily, member 10)
- Cflar (CASP8 and FADD-like apoptosis regulator)
- Casp3 (caspase 3)
- Tradd (TNFRSF1A-associated via death domain)
- Rela (Rela proto-oncogene, NFKB subunit)
- Ripk1 (receptor (TNFRSF)-interacting serine-threonine kinase 1)
- Casp8 (caspase 8)
- Chuk (conserved helix-loop-helix ubiquitous kinase)
- Traf2 (TNF receptor-associated factor 2)
- Casp6 (caspase 6)
- Lmna (lamin A)
- Apaf1 (apoptotic peptidase activating factor 1)
- Bid (BH3 interacting domain death agonist)
- Tnfsf13 (tumor necrosis factor (ligand) superfamily, member 13)
- Gas2 (growth arrest specific 2)
- Nfkb1 (nuclear factor of kappa light polypeptide gene enhancer in B cells 1, p105)
- Bcl2 (B cell leukemia/lymphoma 2)
- Tnfrsf10b (tumor necrosis factor receptor superfamily, member 10b)
- Nfkbia (nuclear factor of kappa light polypeptide gene enhancer in B cells inhibitor, alpha)
- Tnfrsf25 (tumor necrosis factor receptor superfamily, member 25)
- Birc2 (baculoviral IAP repeat-containing 2)
